Organism: Homo sapiens
Source: KEA3, STRING library
Content: functional partners from STRING

Associated proteins (206):
A1BG-AS1, ABCA10, ABHD2, ACER1, ACOT11, ACOT12, ACSBG2, ALDH9A1, ALG10, ALG10B, ALS2, ANKRD34B, ANO3, ANO4, ARMC3, ATXN2L, BARHL1, BBS5, BCLAF1, BICD2, BPTF, C1QTNF7, C9orf72, CCDC137, CCDC39,
CCDC40, CCHCR1, CDC42BPG, CDK5RAP2, CDKL5, CEP135, CEP170, CEP192, CEP250, CEP85, CERT1, CETN1, CFAP251, CHCHD10, CHCHD2, CKAP2, CNTLN, COX11, CROCC, CSNK1D, CSNK2B, CSRNP2, DDX6, DFFB, DHRS11,
DHRS12, DIXDC1, DLC1, DNAAF3, DRC1, DRC11, DRC2, DRC5, DRC7, DYNC1H1, EBF2, EEA1, EML4, EPN1, FKTN, FN3K, FN3KRP, FOXJ2, GGA1, GGA2, GOSR1, GSDMB, HASPIN, HECTD4, HERC1,
HERC2, HGSNAT, HIPK2, HIPK4, HSD17B7, HUS1B, HYAL1, IBTK, INSM1, INSM2, KCNG3, KCNG4, KCNH7, KIF23, KRT75, LRRC45, LRTOMT, MAP2K5, MAPK1, MAPK11, MAPK12, MAPK13, MAPK14, MAPK15, MAPK3,
MAPK4, MAPK6, MAPK7, MEIOB, MRGPRX3, MST1, MTX2, MUC4, MZT1, NANOS2, NBEA, NEDD1, NEK1, NEK10, NEK11, NEK4, NEK6, NEK7, NEK8, NEK9, NFE2L1, NUP205, NUP35, NUP88, ODAD2,
OPTN, ORC6, OVOL3, PAN2, PCLO, PCNT, PCTP, PDCD6, PDS5B, PFN4, PIWIL2, PIWIL3, PKD2, PKDCC, PLK1, POGZ, POLQ, POMK, POU2AF1, PRRX2, PTPRT, RAD51D, RAN, RARS1, RCBTB1,
RCBTB2, RCC1, RCC1L, RCC2, RCCD1, RFX2, RFX7, RPGR, RSPH14, SASS6, SAV1, SBK2, SBK3, SERGEF, SIK2, SMARCAD1, SPART, SSH1, STARD10, STARD13, STARD3, STARD5, STARD8, STON1, STON2,
SYCP1, TBCE, TBCK, TBPL2, TCHH, TDRD1, TDRKH, TEX14, TGIF2LX, TMEM176B, TMEM69, TNK1, TNK2, TOP3B, TRIM36, TRIM72, TTC21B, TTLL3, TTLL4, TTLL6, TTLL8, TTLL9, UTP14A, UTP14C, VCP,
WDR19, XIRP2, XRCC1, ZBTB18, ZNF791, ZZEF1

Kinase: NEK5 (NIMA related kinase 5)
